oligosaccharide biosynthetic process
Homo sapiens, Harmonizome dataset GO Biological Process Annotations 2025

The chemical reactions and pathways resulting in the formation of oligosaccharides, molecules with between two and (about) 20 monosaccharide residues connected by glycosidic linkages. (Gene Ontology, GO_0009312)

Link: http://amigo.geneontology.org/amigo/term/GO:0009312
Set type: biological process
Association: gene-biological process associations from curated gene annotations
Measurement: association by literature curation

Genes (23):
B3GALT1, B3GALT2, B3GALT4, B3GALT5, B4GALNT2, B4GALT1, FUT1, FUT2, FUT3, FUT4, FUT5, FUT6, FUT7, FUT8, FUT9, MPDU1, ST3GAL2, ST3GAL3, ST3GAL4, ST3GAL6, ST6GALNAC1, ST6GALNAC5, ST6GALNAC6
